microRNA set: C20orf173
Species: Homo sapiens
Database: miEAA, miRTarBase mature

microRNAs (3):
hsa-miR-181b-5p hsa-miR-181d-5p hsa-miR-335-5p
